# GOBP_RESPONSE_TO_RETINOIC_ACID

Organism: Mus musculus
Source: MSigDB 2026.2.Mm, GO biological process

response to retinoic acid

Members (110):
T, Pax2, Aqp3, Dkk1, Tmem161a, Dnaaf2, Ascl1, Tek, Aldh1a2, Ctsh, Lyn, Igfbp2, Map7, Rara, Tie1, Srebf1, Brinp3, Acer2, Sox2, Myb, Ccl2, Oxt, Twf2, Abl2, Igf2r,
Ovca2, Slc10a3, Tbx2, Lefty1, Serpinf1, Rarg, Krt13, Tesc, Ndufa13, Dusp1, Rbp4, Scamp3, Lep, Osr1, Sp100, Gdap2, Ltk, Cdkn2d, Asxl1, Hoxa1, Ptk7, Hoxa2, Tat, Ptk2b, Rorb,
Htra2, Rhox13, Tead2, Mmp2, Synj1, Runx1, Slc6a4, Add1, Brinp1, Hand2, Aqp1, Star, Ptch1, Sox9, Mest, Rxrb, Tbx1, Yap1, Snw1, Ankk1, Drd2, Pck1, Suz12, Mef2c, Stra8,
Clk2, Gata4, Col1a1, Adh1, Snrnp70, Tfrc, Yes1, Gsk3b, Lrat, Nanog, Gata6, Creb1, Gdap1, Hsd17b2, Ncoa1, Csprs, Rbfox2, Ret, Phc1, Tead1, Ntrk3, Mir3099, Abca1, Meiosin, Brinp2,
Atm, Klf4, Ptk6, Rxra, Cyp26a1, Triml2, Epha3, Pou5f1, Cyp26b1, Bmp6

Exact source: GO:0032526
